Organism: Candida dubliniensis CD36
Source: Gene Ontology annotations
Aspect: biological process
Evidence codes: IEA electronic annotation

Genes annotated directly (1):
- CDC5 (polo kinase): acts upstream of or within, IEA

GO term: positive regulation of cell size
Any process that increases cell size.
Identifier: GO:0045793
Synonyms: up regulation of cell size; up-regulation of cell size; upregulation of cell size
Parent terms: is a regulation of cell size
